Organism: Gallus gallus
Source: Gene Ontology annotations
Aspect: biological process
Evidence codes: IEA electronic annotation; ISS sequence or structural similarity

Genes annotated directly (1):
- SIX3 (SIX homeobox 3): involved in, ISS

Genes annotated directly: involved in, IEA (4):
PLXNA4, LHX1, FEZF2, FEZF1

Further genes annotated to more specific terms (54):
- LOC107056377 (GS homeobox 2-like)
- DISC1 (disrupted in schizophrenia 1)
- ERBB4 (erb-b2 receptor tyrosine kinase 4)
- PHACTR1 (phosphatase and actin regulator 1)
- ARL13B (ADP ribosylation factor like GTPase 13B)
- KIF14 (kinesin family member 14)
- EOMES (eomesodermin)
- CSF1R (colony stimulating factor 1 receptor)
- HTR6 (5-hydroxytryptamine receptor 6)
- FOXP2 (forkhead box P2)
- CNTNAP2 (contactin associated protein 2)
- SUN2 (Sad1 and UNC84 domain containing 2)
- TBR1 (T-box, brain, 1)
- ROBO1 (roundabout guidance receptor 1)
- SRGAP2 (SLIT-ROBO Rho GTPase activating protein 2)
- SALL3 (spalt like transcription factor 3)
- CCDC85C (coiled-coil domain containing 85C)
- EFHC1 (EF-hand domain containing 1)
- SUN1 (Sad1 and UNC84 domain containing 1)
- ZMIZ1 (zinc finger MIZ-type containing 1)
- FAT4 (FAT atypical cadherin 4)
- KDM2B (lysine demethylase 2B)
- LRRK2 (leucine rich repeat kinase 2)
- ZIC1 (Zic family member 1)
- DRAXIN (dorsal inhibitory axon guidance protein)
- ADGRG1 (adhesion G protein-coupled receptor G1)
- PAX6 (paired box 6)
- INHBA (inhibin beta A subunit)
- NARS (asparaginyl-tRNA synthetase)
- FGF13 (fibroblast growth factor 13)
- DAB2IP (DAB2 interacting protein)
- LAMB1 (laminin subunit beta 1)
- SALL1 (spalt like transcription factor 1)
- EPHA5 (EPH receptor A5)
- AQP1 (aquaporin 1)
- NPY (neuropeptide Y)
- ZIC3 (Zic family member 3)
- MPP5 (membrane palmitoylated protein 5)
- SLIT2 (slit guidance ligand 2)
- BLOC1S2 (biogenesis of lysosomal organelles complex 1 subunit 2)
- FOXB1 (forkhead box B1)
- PLCB1 (phospholipase C beta 1)
- AKIRIN2 (akirin 2)
- NCAPG2 (non-SMC condensin II complex subunit G2)
- SCT (secretin)
- AGTPBP1 (ATP/GTP binding protein 1)
- NFIB (nuclear factor I B)
- PAFAH1B1 (platelet activating factor acetylhydrolase 1b regulatory subunit 1)
- SALL4 (spalt like transcription factor 4)
- RELN (reelin)
- SMC4 (structural maintenance of chromosomes 4)
- DIXDC1 (DIX domain containing 1)
- NTRK2 (neurotrophic receptor tyrosine kinase 2)
- BTBD3 (BTB domain containing 3)

GO term: telencephalon development
The process whose specific outcome is the progression of the telencephalon over time, from its formation to the mature structure. The telencephalon is the paired anteriolateral division of the prosencephalon plus the lamina terminalis from which the olfactory lobes, cerebral cortex, and subcortical nuclei are derived.
Identifier: GO:0021537
Synonyms: cerebrum development
Parent terms: is a animal gross anatomical part developmental process; part of forebrain development
Child terms with annotated genes: pallium development (37); subpallium development (3); lateral ventricle development (2); anterior commissure morphogenesis (2); telencephalon regionalization (1); olfactory lobe development (13); telencephalon cell migration (18)
